Organism: Homo sapiens
Source: miEAA, NPInter mature

microRNAs (17):
hsa-miR-382-3p, hsa-miR-548o-3p, hsa-miR-922, hsa-miR-183-3p, hsa-miR-2115-3p, hsa-miR-298, hsa-miR-141-3p, hsa-miR-570-3p, hsa-miR-589-3p, hsa-miR-1303, hsa-miR-548c-3p, hsa-miR-7-2-3p, hsa-miR-7-1-3p, hsa-miR-32-3p, hsa-miR-3123, hsa-miR-1236-3p, hsa-miR-425-3p

microRNA set: B3GAT2
